Organism: Candida dubliniensis CD36
Source: Gene Ontology annotations
Aspect: molecular function
Evidence codes: IEA electronic annotation

Genes annotated directly (1):
- GPA2 (guanine nucleotide-binding protein subunit alpha): enables, IEA

GO term: adenylate cyclase activator activity
Binds to and increases the activity of adenylate cyclase.
Identifier: GO:0010856
Parent terms: is a cyclase activator activity; is a adenylate cyclase regulator activity
